Organism: Caenorhabditis elegans
Source: Gene Ontology annotations
Aspect: molecular function
Evidence codes: IEA electronic annotation

Genes annotated directly (2):
- sac-2 (Inositol phosphatase domain-containing protein;SAC domain-containing protein): enables, IEA
- sacm-1L (Phosphatidylinositol-3-phosphatase SAC1): enables, IEA

Further genes annotated to more specific terms (3):
- bus-6 (Phosphatidylinositol-4,5-bisphosphate 4-phosphatase)
- inpp-4B (PH domain-containing protein)
- pipp-4P (Phosphatidylinositol-4,5-bisphosphate 4-phosphatase)

GO term: phosphatidylinositol phosphate 4-phosphatase activity
Catalysis of the removal of the 4-phosphate group of a phosphatidylinositol phosphate.
Identifier: GO:0034596
Synonyms: phosphoinositide 4-phosphatase activity; PI(4)P-phosphatase activity; PI4P-phosphatase activity; PtdIns4P-phosphatase activity
Parent terms: is a phosphatidylinositol phosphate phosphatase activity
Child terms with annotated genes: phosphatidylinositol-3,4-bisphosphate 4-phosphatase activity (1); phosphatidylinositol-4,5-bisphosphate 4-phosphatase activity (2); phosphatidylinositol-4-phosphate phosphatase activity (2)
